# positive regulation of meiotic nuclear division

Organism: Canis lupus familiaris
Source: Gene Ontology annotations
Aspect: biological process
Evidence codes: ISS sequence or structural similarity

Any process that activates or increases the frequency, rate or extent of meiosis.

Genes annotated directly (1):
- OOEP (oocyte expressed protein): involved in, ISS

Further genes annotated to more specific terms (5):
LOC100686099, MEIOSIN, NPR2, STRA8, ZNF467

Identifier: GO:0045836
Synonyms: positive regulation of meiosis; up regulation of meiosis; up-regulation of meiosis; upregulation of meiosis
Parent terms: is a regulation of meiotic nuclear division; is a positive regulation of meiotic cell cycle; is a positive regulation of nuclear division; is a positive regulation of cell cycle process
Regulates: positively regulates meiotic nuclear division
Child terms with annotated genes: positive regulation of reciprocal meiotic recombination (2); activation of meiosis (3)
